hypogonadotropic hypogonadism 9 with or without anosmia
Homo sapiens, GenCC gene-disease validity submissions

Identifier: MONDO:0013911

Genes (1):
- NSMF (NMDA receptor synaptonuclear signaling and neuronal migration factor): limited (autosomal dominant, Ambry Genetics); strong (autosomal dominant, Labcorp Genetics (formerly Invitae)) PMID:15362570 PMID:17235395; limited (autosomal dominant, PanelApp Australia) PMID:15362570 PMID:17235395
